# aflatoxin catabolic process (GO:0046223)

Organism: Mus musculus
Source: miEAA, GO Annotations indirect mature

microRNAs (3):
- mmu-miR-93-5p
- mmu-miR-124-3p
- mmu-miR-17-5p
